# double-stranded DNA 5'-3' DNA exonuclease activity

Organism: Candida dubliniensis CD36
Source: Gene Ontology annotations
Aspect: molecular function
Evidence codes: IEA electronic annotation

Catalysis of the sequential cleavage of mononucleotides from a free 5' terminus of a double-stranded DNA molecule.

Genes annotated directly (1):
- CD36_29920 (multifunctional nuclease): enables, IEA

Identifier: GO:0051908
Synonyms: double-stranded DNA 5'-3' exodeoxyribonuclease activity
Parent terms: is a double-stranded DNA exodeoxyribonuclease activity; is a 5'-3' DNA exonuclease activity
